# negative regulation of post-embryonic development (GO:0048581)

Organism: Drosophila melanogaster
Source: FlyEnrichr library GO Biological Process 2018
Set type: genes annotated to a Gene Ontology biological process

Genes (12):
He lwr Ulp1 Ser N Ilp8 Lgr3 cher krz CSN5 heix neur
